Organism: Rattus norvegicus
Source: Alliance of Genome Resources disease annotations
Evidence codes: IEA electronic annotation

Associated genes (4):
- Naa11 (N(alpha)-acetyltransferase 11, NatA catalytic subunit): implicated via orthology, IEA based on ARD1 (Sce)
- Naa12 (N(alpha)-acetyltransferase 12, NatA catalytic subunit): implicated via orthology, IEA based on ARD1 (Sce)
- Txnl4a (thioredoxin-like 4A): implicated via orthology, IEA based on ARD1 (Sce)
- Naa10 (N(alpha)-acetyltransferase 10, NatA catalytic subunit): implicated via orthology, IEA based on ARD1 (Sce), NAA10 (Hsa)

Disease: Ogden syndrome
A syndrome characterized by postnatal growth failure, severely delayed psychomotor development, variable dysmorphic features, and hypotonia and has material basis in X-linked recessive or X-linked dominant mutation in the NAA10 gene on chromosome Xq28.
Identifier: DOID:0050781
Synonyms: N-alpha-acetyltransferase; NATD; N-terminal acetyltransferase deficiency; OGDNS; X-linked malformation and infantile lethality syndrome
Parent terms: is a X-linked monogenic disease; is a syndrome; is a carbohydrate metabolic disorder; is a N Acetyltransferase Deficiency; is a Growth Disorders; is a Multiple Abnormalities; is a Developmental Disabilities; is a Psychomotor Disorders
